Organism: Rattus norvegicus
Source: miEAA, GO Annotations indirect mature

microRNAs (1):
rno-miR-92a-3p

microRNA set: ammonium transmembrane transport (GO:0072488)
